mosaic variegated aneuploidy syndrome 1
Mus musculus, Alliance of Genome Resources disease annotations

A mosaic variegated aneuploidy syndrome that is characterized by slow growth before and after birth, shorter than average height, unusually small head size, and an increased risk of developing cancer in childhood, and that has material basis in homozygous or compound heterozygous mutation in the BUB1B gene on chromosome 15q15.

Identifier: DOID:0080141
Synonyms: chromosomal mosaicism due to mitotic instability; instability mitotic non disjunction syndrome; MVA1; MVA syndrome
Parent terms: is a autosomal recessive disease; is a mosaic variegated aneuploidy syndrome
Evidence codes: IEA electronic annotation; TAS traceable author statement

Associated genes (1):
- Bub1b (BUB1B, mitotic checkpoint serine/threonine kinase): implicated via orthology, IEA based on BUB1B (Hsa) | implicated, TAS (Bub1b<tm2.1Jvd>) PMID:23300461; TAS PMID:31738183
